Organism: Homo sapiens
Source: RegNetwork

Targets (17):
- CPSF1 (cleavage and polyadenylation specific factor 1)
- RELA (RELA proto-oncogene, NF-kB subunit)
- RXRA (retinoid X receptor alpha)
- RXRB (retinoid X receptor beta)
- TAF1 (TATA-box binding protein associated factor 1)
- TAF10 (TATA-box binding protein associated factor 10)
- TAF12 (TATA-box binding protein associated factor 12)
- TAF13 (TATA-box binding protein associated factor 13)
- TAF2 (TATA-box binding protein associated factor 2)
- TAF4 (TATA-box binding protein associated factor 4)
- TAF5 (TATA-box binding protein associated factor 5)
- TAF6 (TATA-box binding protein associated factor 6)
- TAF7 (TATA-box binding protein associated factor 7)
- TAF8 (TATA-box binding protein associated factor 8)
- TAF9 (TATA-box binding protein associated factor 9)
- TBP (TATA-box binding protein)
- TRIM24 (tripartite motif containing 24)

Regulator: TAF11 (TATA-box binding protein associated factor 11)
